# Benzo[e]pyrene

Organism: Homo sapiens
Source: DSigDB
Evidence: ChEMBL activity

Targets (1):
- HSD17B10 (hydroxysteroid 17-beta dehydrogenase 10): Potency 31622.8 nM; Potency 25118.9 nM
